# meiotic cell cycle in zygote with unfused nuclei

Organism: Schizosaccharomyces pombe
Source: PomBase single-locus phenotype annotations

A cellular process phenotype in which the two nuclei in a zygote formed by conjugation with cellular fusion undergo meiosis before karyogamy with nuclear fusion is completed.

Genes whose perturbation gives this phenotype (3):
- mal3 (microtubule-binding protein Mal3): mal3delta (deletion, microscopy) PMID:24196444; mal3delta (deletion, microscopy) PMID:23755176
- mto1 (gamma tubulin complex linker Mto1): mto1delta (deletion, microscopy) PMID:24196444
- tht1 (nuclear membrane protein Tht1): tht1-1 (partial_amino_acid_deletion, Not assayed or wild type, microscopy) PMID:9442101

Identifier: FYPO:0003061
Synonyms: haploid meiosis before karyogamy; twin haploid meiotic nuclear division
Parent terms: is a abnormal meiosis; is a abnormal meiotic cell cycle entry
